Phenotype: mating efficiency: decreased
Species: Saccharomyces cerevisiae S288C
Database: Saccharomyces Genome Database phenotype annotations
Description: The proportion of cells within a population that are able to mate.

Genes whose perturbation gives this phenotype (96):
- FUS2 (Fus2p): null, classical genetics, leaky bilateral defect PMID:3302672; null, classical genetics, mated with pheromoneless partner in presence high concentrat, defective in default mating pathway, which operates in the absence of a pheromone gradient PMID:9135999; null, classical genetics, bilateral mating defect; stimulated more than wildtype by PEG addition, inhibited more than wildtype PMID:7559752
- VPS15 (ubiquitin-binding serine/threonine protein kinase VPS15): null, classical genetics PMID:16839886
- DEP1 (Rpd3L histone deacetylase complex subunit DEP1): unspecified, classical genetics, dep1 cells mate ~10-fold less efficiently than wild-type after 7 hours incubation; independent of mu PMID:8056324
- MCM1 (transcription factor MCM1): reduction of function, classical genetics, Mata cells have a 50% reduction in mating efficiency, while Matalpha cells have a 40-100 fold reduct PMID:3066908
- RPG1 (translation initiation factor eIF3 core subunit a): conditional, classical genetics PMID:9694884
- CHS3 (chitin synthase CHS3): null, classical genetics PMID:9111317
- AGA1 (Aga1p): null, classical genetics, liquid medium in mating-type-a cells PMID:2072914
- AGA2 (Aga2p): null, classical genetics PMID:7770047
- CDC42 (Rho family GTPase CDC42): conditional, classical genetics, at non-permissive temperatures above 30°C PMID:31940256; conditional, classical genetics, at non-permissive temperatures above 34°C PMID:31940256; reduction of function, classical genetics PMID:31940256; 1 more
- RHO5 (Rho family GTPase RHO5): overexpression, classical genetics, slight but significant reduction in both mating efficiency and FUS1 induction PMID:23872066
- KEX2 (kexin KEX2): null, classical genetics, Strains that are alpha mating-type and kex2 null fail to secrete the pheromone alpha-factor or to re PMID:778853
- MF(ALPHA)1 (Mf(Alpha)1p): null, classical genetics PMID:3887136
- STE13 (Ste13p): unspecified, classical genetics, alpha cell specific mating defect PMID:7040682
- LSG1 (ribosome biogenesis GTPase LSG1): null, classical genetics PMID:10669874
- CSI1 (Csi1p): null, classical genetics PMID:12446563
- HUB1 (ubiquitin-like protein HUB1): activation, classical genetics, mutant show little or no activity in a mating assay PMID:11923536; null, classical genetics PMID:11923536
- YKU70 (ATP-dependent DNA helicase YKU70): null, classical genetics PMID:22654676
- MDY2 (Mdy2p): null, classical genetics PMID:10514570; null, classical genetics PMID:17441508
- STE11 (mitogen-activated protein kinase kinase kinase STE11): conditional, classical genetics, restrictive temperature (37°C) PMID:8246877
- SST2 (GTPase-activating protein SST2): dominant negative, classical genetics, 80% of wild type PMID:7791771; dominant negative, classical genetics, 74% of wild type PMID:7791771; null, classical genetics PMID:3037311; 1 more
- AXL1 (Axl1p): null, classical genetics, mated with pheromoneless partner in presence high concentrat, defective in default mating pathway, which operates in the absence of a pheromone gradient PMID:9135999; null, classical genetics, mated with pheromoneless partner in presence high concentrat, extremely defective in default mating pathway, which operates in the absence of a pheromone gradient PMID:9135999; reduction of function, classical genetics PMID:7569998
- ELO2 (fatty acid elongase ELO2): null, classical genetics, severe, 8.5- and 9-fold reduction in mating efficiency when mated to wt MATα and MATa cells respecti PMID:28745545
- PRM4 (pheromone-regulated protein PRM4): null, classical genetics PMID:28986257
- HTL1 (Htl1p): null, classical genetics PMID:21596317
- SGT2 (Sgt2p): null, classical genetics PMID:17441508
- ADF1 (Adf1p): null, classical genetics PMID:20195295
- MYO4 (myosin 4): null, classical genetics PMID:22832273
- FIG2 (Fig2p): null, classical genetics, bilateral mating defect in filter mating assay at 30 deg C; 6.6 fold PMID:9456310; null, classical genetics, reduced temperature (16°C), bilateral mating defect in liquid culture assay; 18 fold; hyperagglutinates PMID:9456310
- KAR5 (Kar5p): null, classical genetics, bilateral mating defect in liquid culture at 30 deg C; 77.4-fold; results in small colony size PMID:9456310
- TUP1 (chromatin-silencing transcriptional regulator TUP1): reduction of function, classical genetics, shmoo-like appearance and delay in mating PMID:34849878
- PFY1 (profilin): null, classical genetics, 7-fold decrease in mating efficiency when Matα cells are mated with wt cells, while Mata cells mate  PMID:9720869
- CDC24 (Rho family guanine nucleotide exchange factor CDC24): unspecified, classical genetics, 100-fold reduction relative to wildtype; mutants display normal cell cycle arrest, shmoo formation,  PMID:9428768
- LRG1 (GTPase-activating protein LRG1): null, classical genetics PMID:8065929; null, classical genetics PMID:15514049
- SRB7 (Srb7p): conditional, classical genetics, MFA1 mRNA accumulation is also decreased PMID:11056220
- PRY3 (Pry3p): reduction of function, classical genetics PMID:16940175; overexpression, classical genetics PMID:32554483
- SIR1 (Sir1p): reduction of function, classical genetics PMID:397913; null, classical genetics PMID:22654676
- FIG4 (phosphatidylinositol-3,5-bisphosphate 5-phosphatase): null, classical genetics, bilateral mating defect in liquid culture at 30 deg C; 2.9-fold; mating enhanced by PEG PMID:9456310
- SNF6 (Snf6p): null, classical genetics PMID:21596317
- MATALPHA2 (homeodomain mating type protein alpha2): null, classical genetics PMID:6276023
- STE12 (homeodomain family transcription factor STE12): conditional, classical genetics, restrictive temperature (37°C) PMID:8246877; overexpression, classical genetics PMID:9286665; null, classical genetics PMID:3931921; 1 more
- FUS3 (mitogen-activated serine/threonine-protein kinase FUS3): conditional, classical genetics, reduction in mating to a fus1-Δ fus2-Δ strain when treated with a PP1 derivative; indistinguishable  PMID:11014197; null, classical genetics PMID:8049522; reduction of function, classical genetics PMID:8049522; 3 more
- SAP30 (Sap30p): null, classical genetics PMID:21596317
- ARD1 (peptide alpha-N-acetyltransferase complex A subunit ARD1): null, classical genetics PMID:3907857; unspecified, classical genetics PMID:3907857; null, classical genetics, reduced by almost 1000-fold relative to wildtype PMID:10545125; 1 more
- STE6 (ATP-binding cassette a-factor transporter STE6): reduction of function, classical genetics, mating efficiency reduced to 11% PMID:7517933; reduction of function, classical genetics, mating efficiency reduced to 1% PMID:7517933
- DHH1 (DExD/H-box ATP-dependent RNA helicase DHH1): null, classical genetics PMID:18182159; conditional, classical genetics, permissive temperature, mating efficiency reduced to 80% that of wt PMID:28455591; conditional, classical genetics, permissive temperature, mating efficiency reduced to 76% that of wt PMID:28455591; 2 more
- GPI1 (phosphatidylinositol N-acetylglucosaminyltransferase): null, classical genetics, mating efficiency decreased to 0.70 - 0.74 relative to wt when partner is wt, and to 0.45-0.50 when  PMID:8910381
- PEA2 (Pea2p): null, classical genetics, slight decrease in relative mating efficiency (10-fold); no bilateral sterility PMID:8013906; reduction of function, classical genetics, slight decrease in relative mating efficiency; defect is enhanced when mated to an enfeebled partner PMID:8909546; null, classical genetics, mated with pheromoneless partner in presence high concentrat, defective in default mating pathway, which operates in the absence of a pheromone gradient PMID:9135999; 1 more
- YDJ1 (type I HSP40 co-chaperone YDJ1): null, classical genetics PMID:17441508
- WHI3 (mRNA-binding protein WHI3): null, classical genetics PMID:11290704
- MFA1 (mating pheromone a): reduction of function, classical genetics PMID:16963638
- CCW12 (Ccw12p): null, classical genetics PMID:10322008
- MF(ALPHA)2 (Mf(Alpha)2p): null, classical genetics PMID:3887136
- ELO3 (fatty acid elongase ELO3): null, classical genetics, severe, 3.4-fold and ~7-fold reduction in mating efficiency when mated to wt MATα and MATa cells res PMID:28745545
- SPA2 (Spa2p): unspecified, classical genetics, slight decrease in relative mating efficiency (8-fold); no bilateral sterility PMID:8013906; null, classical genetics, mated with pheromoneless partner in presence high concentrat, defective in default mating pathway, which operates in the absence of a pheromone gradient PMID:9135999
- PEP5 (tethering complex subunit PEP5): null, classical genetics PMID:2074270
- ARV1 (sterol homeostasis protein ARV1): null, classical genetics PMID:21098723
- CLN3 (cyclin CLN3): activation, classical genetics, five fold reduced mating relative to wild-type PMID:2907481; activation, classical genetics PMID:3062366
- BAR1 (aspartyl protease BAR1): reduction of function, classical genetics PMID:3037311
- ERG6 (sterol 24-C-methyltransferase): null, classical genetics, 3-fold fewer diploids after 2 hrs at 30 deg C, but close to wt levels at 4 hrs PMID:2677674
- STE3 (Ste3p): unspecified, classical genetics, alpha cell specific mating defect PMID:7040682
- STE2 (alpha-factor pheromone receptor STE2): null, classical genetics, permissive temperature (30°C) PMID:8246877; overexpression, classical genetics PMID:26232403
- LAS21 (mannose-ethanolamine phosphotransferase LAS21): null, classical genetics, mating reduced to 1/3 to 1/4 that of wt in unilateral mating assays, and 1/100 that of wt in bilater PMID:10734606
- NAT3 (peptide alpha-N-acetyltransferase complex B subunit NAT3): null, classical genetics, reduced by almost 1000-fold relative to wildtype PMID:10545125
- PMR1 (Ca(2+)/Mn(2+)-transporting P-type ATPase PMR1): null, classical genetics, weak unilateral mating defect PMID:1379856
- SCP160 (Scp160p): null, classical genetics PMID:22832273
- RVS161 (amphiphysin-like protein RVS161): null, classical genetics, mated with pheromoneless partner in presence high concentrat, defective in default mating pathway, which operates in the absence of a pheromone gradient PMID:9135999
- STE5 (Ste5p): conditional, classical genetics, restrictive temperature (37°C) PMID:8246877
- NAT1 (peptide alpha-N-acetyltransferase complex A subunit NAT1): null, classical genetics, reduced by almost 1000-fold relative to wildtype PMID:10545125; null, classical genetics PMID:14517307
- SNF12 (Snf12p): null, classical genetics PMID:21596317
- CHS5 (Chs5p): null, classical genetics PMID:9111317
- FIG1 (Fig1p): null, classical genetics, bilateral mating defect in liquid culture at 30 deg C; 2.5 fold; mating enhanced by PEG, and further PMID:9456310
- GET3 (guanine nucleotide exchange factor GET3): null, classical genetics, 40% decrease in mating efficiency PMID:18261907
- RPD3 (histone deacetylase RPD3): null, classical genetics PMID:21596317
- BNI1 (formin BNI1): null, classical genetics, mated with pheromoneless partner in presence high concentrat, defective in default mating pathway, which operates in the absence of a pheromone gradient PMID:9135999; unspecified, classical genetics, slight decrease in relative mating efficiency, further reduced in bilateral mutant matings PMID:7941743; null, classical genetics PMID:15961405
- CBK1 (serine/threonine protein kinase CBK1): reduction of function, classical genetics PMID:19546315; unspecified, classical genetics PMID:19546315
- DPB4 (DNA polymerase epsilon noncatalytic subunit): null, classical genetics PMID:21596317
- SLG1 (Slg1p): null, classical genetics, strong bilateral mating defect PMID:34947031
- NPL6 (Npl6p): null, classical genetics PMID:21596317
- ITC1 (Itc1p): null, classical genetics PMID:21596317
- STE4 (G protein subunit beta): reduction of function, classical genetics PMID:3037311; null, classical genetics, permissive temperature (30°C) PMID:8246877
- STE18 (Ste18p): unspecified, classical genetics, mating reduced 10-fold relative to wildtype PMID:8417317; null, classical genetics, permissive temperature (30°C) PMID:8246877
- SIR2 (NAD-dependent histone deacetylase SIR2): conditional, classical genetics, elevated temperature (37°C), defect determined by patch mating and quantitative mating PMID:18845844
- SAC1 (phosphatidylinositol-3-phosphatase SAC1): conditional, classical genetics, permissive temperature (30°C) PMID:10455234
- NCE102 (Nce102p): overexpression, classical genetics, considerable reduction in both mating efficiency and FUS1 induction PMID:23872066
- VPS34 (phosphatidylinositol 3-kinase VPS34): null, classical genetics PMID:16839886
- SPC72 (gamma-tubulin complex subunit SPC72): null, classical genetics, 3-5 fold decrease in mating to wt testers, and at least 1000 fold decrease in reciprocal mating expe PMID:9718373
- STE7 (mitogen-activated protein kinase kinase STE7): reduction of function, classical genetics PMID:8049522; conditional, classical genetics, restrictive temperature (37°C) PMID:8246877; null, classical genetics PMID:21596317
- FAR1 (cyclin-dependent protein serine/threonine kinase inhibiting protein FAR1): null, classical genetics, mating efficiency further reduced when both partners are far1 null mutants PMID:2147873; unspecified, classical genetics, bilateral mating defect; 300-fold reduction PMID:7490290
- POL32 (DNA polymerase delta subunit POL32): null, classical genetics PMID:9301024
- FUS1 (Fus1p): null, classical genetics, leaky bilateral defect PMID:3302672; null, classical genetics, nutrient limitation, efficiency 1% that of wildtype in bilateral matings; efficiency 20-50% that of wildtype when mated t PMID:3313002; null, classical genetics, mated with pheromoneless partner in presence high concentrat, defective in default mating pathway, which operates in the absence of a pheromone gradient PMID:9135999; 1 more
- BEM1 (phosphatidylinositol-3-phosphate-binding protein BEM1): unspecified, classical genetics, slight decrease in relative mating efficiency (5-fold); strong bilateral mating defect PMID:8013906; conditional, classical genetics, permissive temperature, bilateral mating defect PMID:11927541; null, classical genetics PMID:17090539
- ERG4 (delta(24(24(1)))-sterol reductase): null, classical genetics PMID:17895367
- MATALPHA1 (transcriptional co-activator mating type protein alpha): reduction of function, classical genetics PMID:397913; null, classical genetics PMID:6276023; null, classical genetics PMID:18559484
- CAP2 (F-actin-capping protein subunit beta): null, classical genetics, small bilateral mating defect; diploids form with a efficiency of 29.6% relative to a wt efficiency  PMID:1447293
- PRM1 (pheromone-regulated protein PRM1): null, classical genetics PMID:28986257
- SEC63 (protein-transporting protein SEC63): reduction of function, classical genetics, bilateral mating defect; no diploids formed, as the result of defective nuclear membrane fusion PMID:8647883
